Phenotype: abdominal 3 ventral adult muscle precursor cell
Species: Drosophila melanogaster
Database: FlyBase phenotype annotations (phenotypic class, or the anatomical structure affected)
Description: Any abdominal ventral adult muscle precursor cell (FBbt:00003251) that is part of some abdominal segment 3 (FBbt:00000024).
Identifier: FBbt:00003254
Synonyms: ventral adult muscle precursor cluster abdominal 3
Parent terms: is a abdominal ventral adult muscle precursor cell; part of abdominal segment 3

Genes whose perturbation gives this phenotype (1):
- numb (numb): numb<1> PMID:9428422
